PMC2680597__F1
Homo sapiens, Harmonizome dataset PFOCR Pathway Figure Associations 2024

Methylobacterium Genome Sequences: A Reference Blueprint to Investigate Microbial Metabolism of C1 Compounds from Natural and Industrial Sources (Pathway Figure Optical Character Recognition, )

Study: PMC2680597
Link: https://pfocr.wikipathways.org/figures/PMC2680597__F1.html
Set type: pathway
Association: protein-pathway associations extracted from figures in published literature
Measurement: association by literature curation

Genes (7):
- C2 (complement C2)
- C3 (complement C3)
- C5 (complement C5)
- GCK (glucokinase)
- HPR (haptoglobin-related protein)
- PCCA (propionyl-CoA carboxylase subunit alpha)
- PCCB (propionyl-CoA carboxylase subunit beta)
